Organism: Homo sapiens
Source: Harmonizome dataset TISSUES Experimental Tissue Protein Expression Evidence Scores
Set type: tissue
Association: protein-tissue associations by integrating evidence from experimental studies
Measurement: association by data aggregation

Genes (23):
- MGP (matrix Gla protein)
- RPLP1 (ribosomal protein lateral stalk subunit P1)
- NUP210L (nucleoporin 210 like)
- RPL41 (ribosomal protein L41)
- RPS11 (ribosomal protein S11)
- RPS15 (ribosomal protein S15)
- RPS18 (ribosomal protein S18)
- VIM (vimentin)
- TMSB4XP8 (TMSB4X pseudogene 8)
- PMP22 (peripheral myelin protein 22)
- RPL27A (ribosomal protein L27a)
- RPL32 (ribosomal protein L32)
- RPL34 (ribosomal protein L34)
- RPL37A (ribosomal protein L37a)
- RPS23 (ribosomal protein S23)
- RPS29 (ribosomal protein S29)
- TMSB4X (thymosin beta 4 X-linked)
- S100A10 (S100 calcium binding protein A10)
- B2M (beta-2-microglobulin)
- APOD (apolipoprotein D)
- TMSB10 (thymosin beta 10)
- UBC (ubiquitin C)
- TPT1 (tumor protein, translationally-controlled 1)

Set: trigeminal ganglion
A ganglion on the sensory root of the fifth cranial nerve, situated in a cleft within the dura mater (trigeminal cave) on the anterior surface of the petrous portion of the temporal bone, and giving off the ophthalmic and maxillary and part of the mandibular nerve; it contains the cells of origin of most of the sensory fibers of the trigeminal nerve. (BRENDA Tissue and Enzyme Source Ontology, BTO_0001231)
